MYB88 (AT2G02820) (part 3 of 3)
Arabidopsis thaliana, AGRIS AtRegNet

DAP-seq targets, PMID 27203113, continued:
AT5G50995, AT5G51055, AT5G51150, AT5G51250, AT5G51280, AT5G51310, AT5G51490, AT5G51500, AT5G51530, AT5G51560, AT5G51570, AT5G51800, AT5G51830, AT5G51840, AT5G51930, AT5G51950, AT5G52010, AT5G52020, AT5G52050, AT5G52180, AT5G52390, AT5G52410, AT5G52420, AT5G52450, AT5G52480,
AT5G52540, AT5G52610, AT5G52730, AT5G52740, AT5G52750, AT5G52815, AT5G52840, AT5G52880, AT5G52930, AT5G52950, AT5G53230, AT5G53240, AT5G53320, AT5G53380, AT5G53440, AT5G53451, AT5G53480, AT5G53486, AT5G53570, AT5G53588, AT5G53590, AT5G53620, AT5G53690, AT5G53710, AT5G53895,
AT5G53990, AT5G54020, AT5G54095, AT5G54240, AT5G54300, AT5G54365, AT5G54375, AT5G54400, AT5G54530, AT5G54550, AT5G54660, AT5G54830, AT5G54910, AT5G54970, AT5G55010, AT5G55040, AT5G55055, AT5G55060, AT5G55100, AT5G55125, AT5G55180, AT5G55210, AT5G55220, AT5G55320, AT5G55340,
AT5G55520, AT5G55530, AT5G55560, AT5G55640, AT5G55660, AT5G55830, AT5G55893, AT5G56040, AT5G56240, AT5G56325, AT5G56400, AT5G56430, AT5G56530, AT5G56570, AT5G56810, AT5G56830, AT5G56890, AT5G56910, AT5G56960, AT5G57000, AT5G57010, AT5G57035, AT5G57100, AT5G57130, AT5G57200,
AT5G57290, AT5G57330, AT5G57345, AT5G57370, AT5G57391, AT5G57410, AT5G57460, AT5G57480, AT5G57510, AT5G57710, AT5G57720, AT5G57750, AT5G57770, AT5G58020, AT5G58090, AT5G58120, AT5G58160, AT5G58280, AT5G58340, AT5G58390, AT5G58400, AT5G58490, AT5G58520, AT5G58530, AT5G58570,
AT5G58620, AT5G58680, AT5G58720, AT5G58900, AT5G58950, AT5G59055, AT5G59070, AT5G59100, AT5G59450, AT5G59460, AT5G59480, AT5G59990, AT5G60010, AT5G60030, AT5G60050, AT5G60060, AT5G60090, AT5G60130, AT5G60150, AT5G60160, AT5G60190, AT5G60240, AT5G60270, AT5G60370, AT5G60380,
AT5G60400, AT5G60460, AT5G60530, AT5G60570, AT5G60615, AT5G60650, AT5G60680, AT5G60800, AT5G60840, AT5G60980, AT5G61190, AT5G61310, AT5G61340, AT5G61390, AT5G61412, AT5G61470, AT5G61520, AT5G61560, AT5G61630, AT5G61670, AT5G61680, AT5G61720, AT5G61800, AT5G61865, AT5G62030,
AT5G62065, AT5G62080, AT5G62240, AT5G62280, AT5G62330, AT5G62460, AT5G62560, AT5G62580, AT5G62627, AT5G62650, AT5G62720, AT5G62770, AT5G62820, AT5G62865, AT5G62950, AT5G63300, AT5G63370, AT5G63380, AT5G63620, AT5G63640, AT5G63680, AT5G63830, AT5G63905, AT5G63930, AT5G63960,
AT5G64160, AT5G64190, AT5G64230, AT5G64341, AT5G64342, AT5G64343, AT5G64401, AT5G64430, AT5G64450, AT5G64501, AT5G64572, AT5G64710, AT5G64730, AT5G64780, AT5G64820, AT5G64830, AT5G64910, AT5G65120, AT5G65170, AT5G65180, AT5G65205, AT5G65290, AT5G65360, AT5G65400, AT5G65440,
AT5G65490, AT5G65495, AT5G65535, AT5G65540, AT5G65900, AT5G65925, AT5G65950, AT5G65960, AT5G65990, AT5G66010, AT5G66050, AT5G66052, AT5G66070, AT5G66120, AT5G66250, AT5G66440, AT5G66470, AT5G66500, AT5G66530, AT5G66550, AT5G66558, AT5G66631, AT5G66650, AT5G66710, AT5G66770,
AT5G66810, AT5G66840, AT5G66950, AT5G66985, AT5G67000, AT5G67010, AT5G67020, AT5G67090, AT5G67200, AT5G67290, AT5G67390, AT5G67411, AT5G67430, AT5G67455, AT5G67510, AT5G67630, AT5MAT, ATA1, ATA20, ATAF2, ATAN11, ATB BETA, ATB' ALPHA, ATB' BETA, ATB' GAMMA,
AtCDC48B, AtCDC48C, ATCHR12, ATCHX1, ATCHX13, ATCSLA15, ATE1, ATERDJ2A, ATFP8, ATG13, ATG2, ATG8G, ATH9, ATHSRP54A, ATHXK4, ATK1, ATK2, ATK4, ATK5, ATL15, ATL3, ATL6, ATL8, AtLEA4-1, ATM,
ATMAP65-6, ATMRK1, ATN, ATN1, ATNTT2, ATOEP16-2, ATP-PRT1, ATPMEPCRB, ATPMEPCRC, ATPMEPCRD, ATPQ, ATPXG2, ATR1, ATRAD17, ATRPAC42, ATS1, ATSBT5.2, ATSPS4F, ATU2AF35A, ATU2AF65A, ATUBC2-1, ATX2, ATXR2, ATXR6, AUF1,
AUF2, AUG2, AUG4, AUR1, AVA-P2, AVA-P4, AVP1, AXL, AXR4, AZG2, BAG3, BAG5, BAG6, BAG7, BAM1, BAM3, BAM7, BAP1, BAS, BAT1, BBX10, BBX12, BBX16, BBX28, BBX31,
BBX8, BCAT3, BCCP2, BCP1, BCS1, BDG1, BEE1, BEH4, BEL1, BEN1, BET9, BETA-OHASE 1, BETA-OHASE 2, BETA-TIP, BETAG4, BG1, BG3, BGAL10, BGAL11, BGAL14, BGAL4, BGAL7, BGAL9, BGL2, BGLU14,
BGLU16, BGLU43, BGLU47, BG_PPAP, bHLH071, bHLH11, BI1, BIG, BIM2, BIP1, BIR6, BLH2, BLH4, BLH7, BLOS1, BMY2, BMY3, BOA, BOB1, BOP1, BOR4, BPC1, BPC2, BPC5, BPEp,
BPG2, BPM3, BPS3, BRCC36B, BRD4, BRG2, BRG3, BRI1, BRL1, BS1, BSK1, BSK10, BSK3, BSL1, BSM, BSU1, BT4, BUBR1, BUD2, BXL1, BZIP17, BZIP25, BZIP49, BZIP60, BZR1,
c-NAD-MDH1, CA1, CAC1, CAC3, CAF1, CAF1a, CAF1b, CAK1AT, CAK4, CAM1, CAM2, CAM3, CAM8, CAMBP25, Cand7, CAO, CaS, CASP, CASP1, CAT2, CAT6, CAT7, CAX11, CAX2, CAX6,
CB5LP, CBSX5, CBSX6, CCMH, CCP3, CCR1, CCR2, CCR3, CCT1, CDA1, CDC20.1, CDC27a, CDC48C, CDKB2;1, CDKC2, CDKD1;3, CDPK1, CDPK6, CDR1, CDS5, CDT1A, CEJ1, CEL3, CEP3, CER1,
CER3, CER4, CER7, CESA1, CESA10, CESA2, CESA4, CESA5, CFM2, CFM3B, CHAL, CHAT, ChiC, CHIP, CHLM, CHR11, CHR17, CHR4, CHR40, CHR5, CHX14, CHX15, CHX2, CHX20, CHX21,
CHX25, CHX27, CHX6A, CHX9, CHY1, CIB1, CID12, CID7, CIP8, CIPK13, CIPK16, CIPK22, CIPK4, CIPK7, CIPK9, CJD1, CK1, CKA1, CKB3, CKS2, CKX5, CKX7, CLA1, CLASP, CLC-B,
CLC-E, CLC-F, CLE10, CLE4, CLPP5, CLT1, CLT3, CML37, CML38, CMPG1, CMPG2, CMT3, CNGC15, CNGC4, CNGC7, CNI1, CNX1, CNX3, COB, COBL11, COBL7, COBL8, COG0212, COL1, COL3,
COL4, COL5, COP1, COPT1, COPT2, COPT5, COPT6, COR15A, COR47, CORI3, COX19-2, COX6B, CP1, CP12-1, CP29, CPA, CPB, CPC, CPD, CPK1, CPK13, CPK14, CPK24, CPK25, CPK27,
CPK28, CPK29, CPK34, CPK5, CPN20, CPN60A, Cpn60beta2, CPNIFS, CPSRP54, CR88, CRA1, CRB, CRC, CRCK2, CRF10, CRF2, CRF3, CRF6, CRF8, CRH1, CRK13, CRK25, CRK30, CRK31, CRK33,
CRK38, CRK40, CRR1, CRR42, CRSH, CRT1b, CRU2, CRU3, CRY2, CSDP1, CSI1, CSLD1, CSLD4, CSLD5, CSLE1, CSN5A, CSN5B, CSN6B, CSR1, CSY3, CSY5, CT-BMY, CTF18, CTF2A, CTF7,
CVL1, CVP2, CXE17, CXE20, CXE5, CXXS2, CYC1BAT, CYC3B, CYCA1;2, CYCA2;1, CYCB1;3, CYCB1;4, CYCB2;1, CYCB2;2, CYCB2;3, CYCD1;1, CYCD3;2, CYCD3;3, CYCD6;1, CYCP1;1, CYCT1;3, CYP702A3, CYP705A12, CYP705A15, CYP705A20,
CYP705A21, CYP705A24, CYP705A3, CYP705A33, CYP705A4, CYP705A8, CYP707A2, CYP707A3, CYP709B2, CYP71, CYP710A1, CYP710A2, CYP71A12, CYP71A19, CYP71A22, CYP71A28, CYP71B32, CYP71B5, CYP71B7, CYP721A1, CYP722A1, CYP72A8, CYP735A2, CYP76C1, CYP76C3,
CYP76G1, CYP77A5P, CYP77A6, CYP78A5, CYP78A7, CYP78A8, CYP78A9, CYP79B2, CYP79C2, CYP81D1, CYP81D2, CYP81D5, CYP81F3, CYP81G1, CYP84A4, CYP86A4, CYP86A8, CYP86C3, CYP87A2, CYP89A2, CYP89A3, CYP89A6, CYP89A7, CYP89A9, CYP91A2,
CYP93D1, CYP94B1, CYP94B2, CYP94B3, CYP94D1, CYP96A15, CYP96A5, CYP97A3, CYP97B3, CYP98A3, CYP98A9, CYS2, CYSD1, CYSD2, CYTC6A, CZF1, D-CDES, D6PK, D6PKL2, DA1, DAC, DAD1, DAZ2, DBE1, DCAF1,
DCI1, DCP1, DCP5, DDF1, ddf2, DEAR2, DEAR3, DEK1, DEL1, delta-ADR, DES-1-LIKE, DET2, DGAT3, DGK2, DGK7, DGL1, DHAR3, DHNAT2, DHS1, DHS2, DIC2, DIC3, DIN2, DiT1, DIT2.1,
DiT2.2, DJ1A, DJ1B, DL1D, DLAH, DND1, DOF2.4, DOF4.7, DOF6, DOR, DOT1, DOX1, DPA4, DPE2, DRB2, DREB2A, DRIP2, DRM3, DRP3A, DRP3B, DRP4B, DRP5A, DRS1, DRT102, DTX1,
DUF2, DUF8, DUR3, DUT1, DXR, DYL1, E1 ALPHA, EBS3, EBS5, EC1.5, ECH2, ECHIA, ECP63, ECT10, EDA12, EDA34, EDA6, EDA8, EDA9, EDD1, EDE1, EDF3, EDL3, EDM2, EGL3,
EGY1, EHD1, EHD2, EIF2, EIF2 GAMMA, EIF3E, EIF4A-2, EIF4B1, EIF4B2, EIF4G, eIFiso4G2, EIP9, EIR1, ELC-Like, ELF5A-1, ELF7, ELI3-1, ELI3-2, ELM1, EM1, EMB1030, EMB1135, emb1138, EMB1270, EMB1303,
emb1427, EMB1467, emb1473, emb1513, EMB1793, emb1796, EMB1923, EMB2016, EMB2083, EMB2107, emb2204, EMB2271, EMB2369, emb2386, emb2411, emb2458, EMB2654, EMB2656, EMB269, emb2726, EMB2730, emb2734, emb2742, EMB2744, EMB2752,
EMB2754, EMB2756, EMB2766, EMB2770, EMB2785, EMB2788, EMB2813, EMB3003, EMB3010, EMB3103, EMB3114, EMB3126, EMB3127, EMB3131, EMB3135, EMB3136, EMB3142, EMB3143, EMB975, EMF1, EMS1, ENGase85A, ENO1, ENOC, ENODL11,
ENODL12, ENODL13, ENODL14, ENODL2, ENODL4, ENODL7, ENODL8, ENODL9, ENP, EOL1, EPC1, ERD1, ERD10, ERD2, ERD5, ERD7, ERF-1, ERF10, ERF110, ERF12, ERF13, ERF14, ERF38, ERF4, ERF5,
ERF6, ERF7, ERF71, ERF8, ERF9, ERH3, ERL1, ERS, ERS1, ESC, ESE2, ESL1, ESP, ESR1, ETG1, ETL1, ETO1, ETP1, ETR1, ETT, EULS3, EX1, EX2, EXGT-A3, EXL2,
EXL7, EXO, EXO70A2, EXO70B1, EXO70B2, EXO70C1, EXO70C2, EXO70F1, EXO70H1, EXO70H2, EXO70H3, EXP3, EXPA11, EXPA13, EXPA14, EXPA15, EXPA16, EXPA2, EXPA21, EXPA24, EXPA4, EXPA6, EXPA7, EXPA8, EXPA9,
EXPB1, EXPB3, EXPB6, EXT13, EYA, EYE, F8H, FAB1, FAC1, FAD2, FAF3, FAH1, FAP1, FAR7, FBA5, FBA6, FBH2, FBL17, FC2, FD3, FDM3, FDM4, FDM5, FER1, Fes1B,
FH19, FH3, FHIT, FHY1, FHY3, FIO1, FIP1, FIP1[V], FIP2, FIS2, FKBP12, FKBP15-2, FKD1, FKF1, FKGP, FLA1, FLA10, FLA11, FLA13, FLA17, FLA18, FLA2, FLA3, FLA5, FLA8,
FLA9, FLOT1, FLP, FLS1, FMO, FOLT1, FP3, FPA, FPF1, FRA3, FRB1, FRD3, FRO1, FRO3, FRS11, FRS5, FRS8, FSD3, FTM1, FTRA1, FTRA2, FTSH1, ftsh9, FUM1, FUS12,
FUS6, FUT13, FUT4, FUT9, FWA, FXG1, FYD, FZL, FZR3, G1, G6PD1, GA20OX1, GA20OX2, GA20OX3, GA2OX6, GA3OX2, GA3OX4, GAD3, GAD5, GAE1, GAE2, GAE3, GAE5, GAE6, GAI,
GALS1, GAMMA CA1, GAMMA-TIP, GAMT1, GAPA-2, GAPC1, GAPCP-1, GAPCP-2, GASA2, GATA1, GATA12, GATA13, GATA19, GATA5, GATA7, GATA9, GATL2, GAUT11, GBF2, GBF3, GBF4, GC1, GC2, GC5, GCP2,
GCP4, GCR1, GCS1, GCT, GDI2, GDPD3, GDU1, GEM, GFAT, GGPS2, GGPS4, GGR, GGT1, GGT2, GGT4, GH3.1, GH3.3, GH9A1, GH9A4, GH9B1, GH9B12, GH9B16, GH9B18, GH9B6, GH9B7,
GID1B, GIF3, GIK, GIL1, GILT, GIS2, GK-1, GL22, GL3, GLCAK, GLDH, GLDP1, GLIP2, GLIP4, GLN1.3, GLN1;4, GLP10, GLP5, GLP7, GLR3.4, GLT1, GLU1, GLU2, GLX2-4, GLY1,
GLYI8, GMD1, GNC, GolS1, GolS10, GolS5, GolS7, GOS12, GPAT3, GPAT6, GPRI1, GPT, GR, GR1, GRF1, GRF2, GRF4, GRF6, GRF8, GRP14, GRP16, GRP18, GRP2, GRP20, GRP23,
GRP2B, GRP5, GSA2, GSH1, GSL03, GSL05, GSL1, GSR 1, GSTF10, GSTF3, GSTU10, GT18, GT2, GTE2, GTE3, GTE7, GTE8, GTG1, GTG2, GTR1, GulLO1, GulLO4, GulLO5, GulLO6, GulLO7,
GUN1, GUN4, GYRA, GYRB2, HA4, HA6, HAF2, HAG1, HAI1, HAI2, HAI3, HAM1, HAM2, HAM3, HAP13, HAT14, HAT22, HAT3, HAT3.1, HAT9, HB-1, HB-12, HB-2, HB-3, HB17,
HB22, HB23, HB24, HB25, HB26, HB27, HB31, HB32, HB33, HB34, HB4, HB5, HB6, HCC1, HCD1, HCF152, HCF243, HCF244, HD2C, HDA05, HDA18, HDG3, HDG7, HDR, HEMA2,
hemb2, HEME2, HEN4, HHP1, HHP3, HIPP21, HIPP25, HIR1, HIS1-3, HK1, HK3, HK5, HKL3, HLS1, HMA1, HMG1, HMGA, HMGB3, HMT3, HO4, HON5, Hop1, Hop2, HOT5, HP6,
HR1, Hrd1B, HRS1, HSC70-1, HSD3, HSD6, HSFB3, HSL1, HSP23.6-MITO, HSP60-3A, Hsp70-2, Hsp89.1, HSP90.1, HSPRO2, HST, HTA13, HTA2, HTA7, HTB9, HTH, HTR11, HUB1, HVA22D, HVA22J, HVA22K,
HWI1, HWS, HXK3, HYR1, IAA12, IAA13, IAA14, IAA18, IAA2, IAMT1, IAR4, IBM1, IBR10, ICK3, ICK5, ICK6, ICL, ICME-LIKE2, ICR1, ICS2, ICU2, IDA, IDD12, IDD14, IDD16,
IDD5, IDH1, IDH2, IGMT5, IGPD, IKU2, ILL6, ILP1, IM, IMD2, IMK2, IMPA-7, INDH, INT2, IP5PI, IP5PII, iPGAM1, iPGAM2, IPMI1, IPMI2, IPT5, IPT6, IPT7, IPT8, IQD12,
IQD14, iqd17, IQD19, iqd21, IQD22, IQD23, IQD24, IQD25, IQD26, IQD27, iqd32, IRT3, IRX12, IRX14, IRX14-L, IRX15-L, IRX9, ISI1, ISU2, ITPK1, J11, JAC1, JAL23, JAL33, JAL34,
JAR1, JAZ10, JAZ11, JAZ12, JAZ3, JLO, JMJ18, JMJD5, JP630, KAB1, KAK, KAN, KAN2, KAN3, KAT3, KCO3, KCO5, KCO6, KCR2, KCS12, KCS13, KCS15, KCS18, KCS19, KCS2,
KCS21, KCS3, KCS5, KCS6, KCS8, KEA1, KEA4, KINESIN-13A, KIPK, KIWI, KLCR3, KNAT2, KNAT3, KNAT4, KNAT5, KNU, KOB1, KRP2, KT5, KUF1, KUP3, KUP5, LAC1, LAC10, LAC11,
LAC12, LAC3, LAC7, LACS6, LAP2, LAP3, LARP1a, LARP1b, LARP1c, LARP6c, LAX1, LAX3, LBA1, LBD15, LBD18, LBD20, LBD22, LBD25, LBD31, LBD4, LBD40, LCB2, LCR24, LCR25, LCR43,
LCR60, LCR66, LDOX, LEA18, LEA4-5, LEJ2, LEP, LHB1B1, Lhca5, LHCB2.3, LHCB4.3, LHCB6, LIG1, LIG6, LIL3:1, LINC1, LINC4, LNG2, LOB, LOG4, LOG9, LON1, LOS1, LOX1, LOX5,
LOX6, LP1, LPA2, LPA3, LPAT2, LPD1, LPLAT1, LPPepsilon2, LPR1, LpxA, LpxK, LRL1, LRL2, LRL3, LRP1, LRR XI-23, LSH1, LSH10, LSH2, LSH3, LSH6, LSM6B, LSP1, LSU2, LSU3,
LTA2, LTA3, LTI78, LTL1, LTP5, LUG, LUL3, LUP2, LUP5, LURE1.2, LYK5, LYM3, LysoPL2, MAB1, MAC3A, MAD1, MAF1, MAG2, MAKR1, MAKR4, MAM1, MAN1, MAP18, MAP1D, MAP2B,
MAP65-1, MAP65-7, MAP70-5, MAPKKK17, MAPKKK18, MAPKKK5, MAPR3, MAT3, MBD6, MBD7, MBD8, MBD9, MBF1A, MBF1B, MBP2, MC1, MC2, MC4, MC7, MC9, MCA2, MCM2, MCM3, MCM5, MEB1,
MED19A, MED8, MEE12, MEE14, MEE23, MEE32, MEE48, MEE8, MEE9, MEF3, MEKK1, MES1, MES10, MES13, MES15, MES17, MES18, MES3, MES8, MET1, MGD2, MGL, MGP, MGP2, MGP3,
MGT2, MGT4, MHX, MIND, MIOX1, MIOX2, MIPS1, MIR156h, MIR160a, MIR160b, MIR161, MIR166a, MIR2111b, MIR390a, MIR413, MIR840, MIR844, MIR852, MIR868, MIRO2, MIZ1, MKK3, MKK5, MKK7, MKK9,
ML4, MLO15, MLO6, MLO9, MLP-300B, MLP168, MLP423, mMDH1, MMP, MMT, MNP, MOR1, MORF3, MORF4, MOS6, MOT2, MPK1, MPK19, MPK2, MPPBETA, MRH1, MRH2, MRH6, MRL7, MRLK,
MRN1, MRPL11, MSBP1, MSD1, mSFC1, MSH2, MSH3, MSH4, MSH6, MSI1, MSL10, MSL6, MSS1, MSS3, MTHSC70-2, mtLPD1, mtLPD2, MTN1, MTO1, MTO2, MTO3, MUG2, MUM2, MUR1, MUR3,
MUS81, MYB1, MYB102, MYB109, MYB112, MYB114, MYB117, MYB122, MYB17, MYB20, MYB27, MYB30, MYB3R-3, MYB41, MYB45, MYB48, MYB5, MYB56, MYB60, MYB64, MYB73, MYB74, MYB77, MYB83, MYB88,
MYB94, MYB97, MYB98, MYBC1, MYBR1, NAC014, NAC019, NAC020, NAC032, NAC044, NAC045, NAC052, NAC053, NAC062, NAC074, NAC076, NAC077, NAC089, NAC105, NAC2, NAC3, NACA5, NADK2, NADP-ME4, NAGK,
NAGS1, NAI2, NANA, NAP1;1, NAS1, NAS3, NAT7, NATA1, NBP35, NCED3, NCED5, NCED6, NCLPP7, NCS1, NDA1, NDB1, NDC1, NdhL, NdhN, NdhT, NdhU, NDPK2, NDT1, NEDD1, NEET,
NEF1, NEK2, NEK5, NEK6, NERD, NET1C, NET2D, NET4A, NET4B, NF-YA3, NF-YA7, NF-YB11, NF-YB13, NF-YB2, NF-YB3, NF-YB5, NF-YC1, NF-YC10, NF-YC5, NF-YC6, NF-YC8, NFD6, NFU1, NFXL1, NFXL2,
NHL12, NHL2, NHL8, NHO1, NHX2, NHX4, NHX6, NIA1, NIA2, NIC2, NIC3, NIG1, NIMIN-3, NIP2, NIP3;1, NIP5;1, NIP6;1, NLM1, NLP7, NMD3, NOL, NP1, nPAP, NPC6, NPH3,
NPL41, NPQ4, NPR1, NPR3, NPSN13, NPX1, NQR, NRP1, NRPA1, NRPC1, NRT1.7, NRT1:2, NRT2.3, NRT2.4, NRT2.5, NRT2.7, NRT2:1, NS1, NSP4, NSP5, NST-K1, NTF2B, NTMC2T5.2, NTRA, NTRB,
NTRC, NTT, NTT1, NUA, NUC, NUDT16, NUDT20, NUDT21, NUDT22, NUDT4, NUDT8, NUDT9, NUDX13, NUDX14, NUP1, NUP155, NVL, OBF5, OCT1, OCT6, OEP16-1, OFP1, OFP10, OFP11, OFP14,
OFP7, OHP2, OLEO3, OMTF3, OPR3, OPT3, OPT6, OPT8, ORA47, ORA59, ORC2, ORC3, ORP3B, ORTHL, OTC, OTP43, OTP81, OTP82, OTP84, OTP86, OTS2, OVA1, OXS2, OZF2, OZS1,
P1R1, P1R3, p24delta5, P40, P5CS1, PAA1, PAB6, PAB7, PAD4, PAHX, PAKRP1, PAL2, PAL3, PAL4, PANK2, PAO3, PAO5, PAP2, PAP23, PAP26, PAP9, PAPS2, PAR1, PAR2, PARVUS,
PAT2, PATL1, PATL2, PBC1, PC-MYB1, PCFS4, PCK1, PCK2, PCL1, PD1, PDC3, PDCB5, PDE135, PDE312, PDE327, PDE340, PDE345, PDF1A, PDF1B, PDF2, PDIL1-3, PDIL1-4, PDIL1-5, PDIL1-6, PDIL5-2,
PDLP3, PDLP4, PDLP6, PDLP7, PDR2, PDX1.1, PDX1.2, PDX2, PE11, PEI1, PEN2, PEN3, PEP, PER1, PERK10, PERK12, PERK13, PERK14, PERK15, PERK2, PERK4, PERK7, PERK8, PES2, PEX1,
PEX11C, PEX11E, PEX7, PFL, PFS2, PG1, PG2, PGA4, PGK1, PGL34, PGL5, PGM2, PGM3, PGN, PGP10, PGSIP4, PGSIP5, PGSIP6, PGSIP7, PGSIP8, PH1, PHB2, PHB5, PHI-1, PHR1,
PHR2, PHS1, PHT1;1, PHT1;2, PHT1;3, PHT1;5, PHT1;6, PHT1;8, PHT1;9, PHT3;3, PHYB, PHYD, PI4K GAMMA 1, PIA1, PID, PIL5, PIMT2, PIN1, PIN3, PIP1;4, PIP1;5, PIP1A, PIP1B, PIP1C, PIP2;4,
PIP2;5, PIP2A, PIP2E, PIP5K1, PIP5K2, PIRL1, PIRL2, PIRL3, PIRL7, PIRL8, PK3, PKP-ALPHA, PKR2, PKS1, PKS4, PKT4, PLA-I{beta]2, PLA-I{gamma}1, PLA2A, PLAT3, PLC1, PLC5, PLDALPHA1, PLDALPHA2, PLDALPHA3,
PLDDELTA, PLDEPSILON, PLE, PLIM2a, PLL1, PLL2, PLL3, PLL5, PLP8, PLP9, PLR1, PLS, PMAT2, PMD2, PMDH2, PME1, PME2, PME3, PME38, PME5, PME61, PMEI1, PMEPCRA, PMEPCRF, PMR6,
PMSR1, PMSR2, PMSR4, PMT1, PMT5, PnsL2, POL, POLD4, POP1, POP2, PORB, PP2-A10, PP2-A4, PP2-B1, PP2-B10, PP2A-2, PP2C5, PP2C74, PP2CA, PPa1, PPC1, PPCK1, PPCK2, PPD5, PPD6,
PPK1, PPR596, PPT2, PQL3, PR1, PR4, PRA1.B1, PRA1.B3, PRA1.B4, PRA1.B5, PRA1.B6, PRA1.E, PRA1.F1, PRA1.F4, PRA7, PRA8, PRAF1, PRD1, PREP1, PRH75, PRK, PRK1, PRK3, PRK4, PRMT10,
PROPEP3, PROPEP4, PROPEP5, PRP1, PRP3, PRP39, PRP4, PRR1, PRR5, PRS3, PS2, PSAD-1, PSAL, PSAT1, PSB27, PSBO1, PSBP-1, PSBTN, PSD1, PSD3, PSI-P, PSKR2, PSL4, PSRP6, PTAC13,
PTAC16, PTAC17, PTAC3, PTAC4, PTAC5, PTAC6, PTAC9, PTB1, PTF1, PTR1, PUB13, PUB14, PUB18, PUB23, PUB25, PUB26, PUB38, PUB39, PUM13, PUM15, PUM16, PUM20, PUM21, PUM24, PUM4,
PUP11, PUP19, PUP4, PUR ALPHA-1, PUR5, PUR7, PUT1, PUX2, PUX3, PUX4, PVA12, PWP2, PXN, PYD1, PYD4, PYE, PYL12, PYL13, PYL2, PYL4, PYL5, PYL6, PYL7, PYR1, PyrD,
PYRD, QKY, QUA3, QWRF2, QWRF3, QWRF4, QWRF6, QWRF7, RAB11c, RAB6A, RABA1b, RABA1d, RABA1f, RABA1i, RABA2b, RABA2D, RABA3, RABA4a, RABA4C, RABA5E, RABC2A, RABE1b, RABH1c, RAC6, RAD4,
RAD51C, RAD52-1, RAD52-2, RALF23, RALFL22, RAP2.1, RAP2.10, RAP2.11, RAP2.2, RAP2.4, RAP2.9, RARE1, RAS1, RAT5, RAV1, RAV2, RBE, RBK1, RBL, RBOH F, RBOHD, RBP-DR1, RBP31, RBP45B, RBP47A,
RBP47C, RBP47C', RBX1, RCA, RCAR3, RCF3, RCN1, RD19, RD2, RD21A, RD21B, RD22, RD28, RDH2, RDUF2, RE2, RECA1, REF6, REN1, REP, REV, REV1, RFO1, RGL1, RGL2,
RGL3, RGLG1, RGLG4, RGS1, RH8, RHA3A, RHA3B, RHD3, RHD4, RHF2A, RHL41, RIE1, RING1A, RIP3, RIP5, RK2, RKD3, RKD5, RKL1, RLK, RLK1, RLK4, RLK902, RLP26, RLP29,
RLP32, RLP33, RLP52, RLP9, RNEE/G, RNR1, RNS3, ROD1, ROH1, ROP9, ROPGEF1, ROPGEF2, ROT3, ROXY1, ROXY2, RPA70B, RPL21C, RPL3P, RPL4, RPN10, RPN1A, RPN1B, RPP13, RPS1, RPS10B,
RPS17, RPS2, RPS5A, RPS9, RPSAb, RPT1A, RPT2a, RPT6A, RR10, RR16, RR20, RRP4, RRP45a, RRS1, RS31a, RSH2, RSH4, RSR4, RSW10, RSW3, RTE1, RTFL12, RTFL15, RTFL7, RTFL8,
RUG3, RUP1, RUP2, RUS5, S6K2, SAC3A, SAC3B, SAC51, SAC8, SADHU1-1, SADHU10-1, Sadhu4-2, SAF1, SAG101, SAG18, SAG20, SAG21, SAG29, SAH7, SAHH2, SAL1, SAM1, SAMBA, SAMC1, SAP,
SAPX, SAUR15, SAUR21, SBI1, SBT1.3, SBT5.4, SBTI1.1, SC3, SCAB1, SCAMP3, SCC3, SCL13, SCL3, SCL8, SCO2, scpl25, SCPL32, scpl37, scpl38, scpl40, scpl42, scpl48, scpl50, SCRL12, SCRL8,
SDC, SDD1, SDG14, SDG20, SDH2-1, SDH2-3, SDH6, SDIR1, SDP1, SDP1-LIKE, SDP6, SDR2, SDR3, SDR4, SDR5, SDS, SE, SEC15B, SEC1A, SEC5A, SEC5B, SEC8, SECE1, SEF, SEN1,
SEOa, SEOR1, SEP1, SEP3, SERAT1;1, SERAT2;1, SESA1, SETH3, SFC, SFR2, SGA2, SGB1, SGP2, SHA1, SHB, SHD, SHH2, SHI, SHL1, SHN1, SHN3, SHR, SHS1, SHT, SHV2,
SHY2, SIB1, SIB2, SIEL, SIG4, SIK1, SIP2, SIR, SK13, SK18, SK20, SK21, SK32, SKD1, SKdZeta, SKIP1, SKIP2, SKIP3, SKP1, sks11, sks13, sks14, sks15, sks3, sks8,
SLAH1, SLAH4, SLD1, SLD5, SLK2, SLOMO, SLP2, SLY1, SLY2, SMC3, SMP1, SMP2, SMT2, SMT3, SMU1, SNF7.1, SNM1, SNOR105, SNOR108, SNRK2.3, SNX2a, SNX2b, SNZ, SOB3, SOM,
SOS5, SOT16, SOT17, SP1L2, SP1L5, SPDS2, SPDS3, SPL, SPL2, SPL3, SPL7, SPL8, SPP, SPP1, SPPA, SPPL4, SPPL5, SPR1, SPS1F, SPS2F, SPT, SPT1, SPX2, SPY, SQE3,
SR1, SR30, SR34, SR45, SRC2, SRF5, SRG3, SRS, SS2, SSL4, STM, STN1, STN8, STP1, STP11, STP12, STP2, STP4, STP9, STY1, SUA, SUC5, SUC6, SUFE2, SULTR1;2,
SULTR3;1, SULTR3;2, SULTR4;1, SUMO3, SUN1, SUN2, SUS1, SUS2, SUS3, SUS4, SUVH2, SUVH4, SVR3, SWA1, SWEET10, SWEET11, SWEET12, SWEET13, SWEET2, SWEET3, SWI1, SWI3C, SYN1, SYN3, SYP121,
SYP122, SYP31, SYP41, SYP43, SYP52, SYP61, TAA1, TAAC, TAF12, TAF15b, TAF2, TAF4B, TAF6B, TAF8, TAP38, TAPX, TAT3, TBL1, TBL10, TBL11, TBL13, TBL18, TBL36, TBL41, TBL42,
TBL7, TCP10, TCP14, TCP16, TCP17, TCP3, TCP4, TCP8, TCX2, TDT, TED3, TEL1, TEM1, TET10, TET6, TET9, TGA1, TH1, TH8, THA2, THAS1, THI1, THI2.1, THO7, TIC,
TIC110, Tic20-I, Tic20-II, TIC21, TIC55-II, TIF3C2, TIFY8, TIM, TIM17-1, TIM17-3, TIM23-1, TIM23-2, TIM23-3, TIM50, TINY2, TIP, TIP1;3, TIP2, TIP2;2, TIP2;3, TIP3;1, TIP4;1, TIP5;1, TLP1, TLP9,
TMAC2, TMM, TMT2, tny, TOC33, TOC64-V, TOE2, TOM20-1, TOM20-4, TOM22-I, TOP3A, TOPII, TOPP8, TOR1, TOZ, TPD1, TPLATE, TPP, TPPE, TPR13, TPR14, TPR15, TPS11, TPS14, TPS4,
TPS7, TPX2, TRA2, TRFL9, TRM17, TRM19, TRM20, TRM24, TRM25, TRM27, TRM31, TRM33, TRM34, TRM5, TRM7, TRM9, TRS120, TRX z, TSB1, TSC10A, TSC10B, TSO2, TSPO, TT1, TT7,
TT8, TTG1, TTG2, TTL, TTL1, TTL2, TTL4, TTN1, TUA4, TUB6, TUB7, TUB8, TUBG1, TWN2, U1-70K, U11/U12-31K, U2AF35B, U3B, U6-1, UBC14, UBC23, UBC25, UBC37, UBC6, UBC9,
UBP13, UBP17, UBP19, UBP1B, UBP22, UCC1, UCC3, UCL1, UCN, UCNL, UCP3, UCP5, UGD1, UGP1, UGP2, UGP3, UGT71B1, UGT71B5, UGT71C3, UGT71C5, UGT72B3, UGT72E1, UGT72E3, UGT73B1, UGT73B3,
UGT75B1, UGT75B2, UGT76C1, UGT76C2, UGT76D1, UGT78D2, UGT78D3, UGT84A2, UGT84A3, UGT84A4, UGT84B1, UGT84B2, UGT85A4, UGT89B1, ULI3, UMAMIT15, UMAMIT16-psi, UMAMIT2, UMAMIT20, UMAMIT31, UND, UNE1, UNE10, UNE11, UNE17,
UNE2, UNE5, UNE7, UP6, UPL6, UPP, UTR1, UTR2, UTR6, UVH3, UXS1, VAB2, VAD1, VAMP712, VAMP714, VAMP724, VAP27-2, VCL1, VCR, VCS, VEP1, VGDH2, VGT1, VHA-C3, VHA-E2,
VIM5, VIP1, VIP5, VIT1, VPS11, VPS24.1, VPS26B, VPS34, VPS54, VRN1, VRN5, VSR7, VTC2, VTE1, VTE5, VTI1B, WAG2, WAKL3, WAKL6, WAT1, WAV2, WAVH1, WAVH2, WEE1, WHY1,
WIH3, WIN1, WIP1, WIT1, WIT2, WNK10, WNK5, WNK9, WOX11, WOX2, WPP2, WR3, WRI1, WRI4, WRKY11, WRKY12, WRKY14, WRKY17, WRKY23, WRKY24, WRKY28, WRKY29, WRKY3, WRKY34, WRKY35,
WRKY42, WRKY45, WRKY48, WRKY55, WRKY61, WRKY64, WRKY66, WRKY68, WRKY69, WRKY7, WRKY72, XBAT31, XERO1, XIF, XIH, XIP1, XLG2, XLG3, XPL1, XPO1A, XRCC2, XSP1, XT1, XTH12, XTH17,
XTH33, XTH5, XTH7, XW6, XXT3, XYL1, XYP1, Y14, YAO, YCF37, YDA, YKT61, YLS2, YLS8, YLS9, YSL4, YSL7, YSL8, YUC3, YUC6, YUC8, Z-ISO, ZCF61, ZEU1, ZF2,
ZF3, ZFN2, ZFP4, ZFP6, ZIGA4, ZIM, ZIP2, ZW2, ZW9
